GO0017148 negative regulation of translation
Homo sapiens, miEAA, miRWalk GO mature

microRNAs (76):
hsa-miR-130b-5p, hsa-miR-122-5p, hsa-miR-33a-5p, hsa-miR-196b-5p, hsa-miR-24-3p, hsa-miR-744-5p, hsa-miR-98-5p, hsa-miR-484, hsa-let-7e-5p, hsa-miR-30a-5p, hsa-miR-1229-3p, hsa-miR-32-5p, hsa-miR-335-5p, hsa-miR-196a-5p, hsa-let-7d-5p, hsa-miR-423-5p, hsa-miR-877-3p, hsa-miR-17-5p, hsa-miR-421, hsa-miR-193b-3p, hsa-miR-215-5p, hsa-miR-92b-3p, hsa-miR-181a-5p, hsa-miR-23b-3p, hsa-miR-34a-5p,
hsa-miR-132-3p, hsa-miR-409-3p, hsa-let-7g, hsa-miR-197-3p, hsa-miR-1226-3p, hsa-miR-222-3p, hsa-miR-423-3p, hsa-miR-30c-2-3p, hsa-miR-505-5p, hsa-miR-296-3p, hsa-miR-26a-5p, hsa-miR-21-5p, hsa-miR-183-5p, hsa-miR-324-5p, hsa-miR-1296-5p, hsa-miR-92a-3p, hsa-miR-375-3p, hsa-miR-505-3p, hsa-miR-378a-3p, hsa-miR-16-5p, hsa-miR-1-3p, hsa-miR-29b-3p, hsa-miR-124-3p, hsa-let-7b-5p, hsa-miR-106b-5p,
hsa-miR-877-5p, hsa-miR-99b-5p, hsa-miR-140-5p, hsa-let-7f-5p, hsa-miR-192-5p, hsa-miR-186-5p, hsa-miR-18a-5p, hsa-miR-29a-3p, hsa-miR-125a-3p, hsa-miR-331-3p, hsa-miR-615-3p, hsa-miR-18a-3p, hsa-miR-17-3p, hsa-miR-320a-3p, hsa-miR-629-3p, hsa-miR-212-3p, hsa-miR-340-5p, hsa-miR-93-5p, hsa-miR-26b-5p, hsa-miR-324-3p, hsa-miR-24-2-5p, hsa-miR-149-5p, hsa-let-7g-5p, hsa-miR-99a-5p, hsa-miR-15a-5p,
hsa-miR-1180-3p
